# CDK18 (cyclin dependent kinase 18)

Organism: Homo sapiens
Source: KEA3, STRING.bind library
Content: physical partners from STRING

Interacting proteins (136):
- A1BG-AS1 (A1BG antisense RNA 1)
- AARS1 (alanyl-tRNA synthetase 1)
- AARS2 (alanyl-tRNA synthetase 2, mitochondrial)
- ANAPC1 (anaphase promoting complex subunit 1)
- ANAPC10 (anaphase promoting complex subunit 10)
- ANAPC11 (anaphase promoting complex subunit 11)
- ATM (ATM serine/threonine kinase)
- AURKA (aurora kinase A)
- AURKB (aurora kinase B)
- AURKC (aurora kinase C)
- BAG6 (BAG cochaperone 6)
- BUB1 (BUB1 mitotic checkpoint serine/threonine kinase)
- BUB1B (BUB1 mitotic checkpoint serine/threonine kinase B)
- BUB3 (BUB3 mitotic checkpoint protein)
- CACUL1 (CDK2 associated cullin domain 1)
- CCNA1 (cyclin A1)
- CCNA2 (cyclin A2)
- CCNB1 (cyclin B1)
- CCNB2 (cyclin B2)
- CCNB3 (cyclin B3)
- CCNC (cyclin C)
- CCND1 (cyclin D1)
- CCND2 (cyclin D2)
- CCND3 (cyclin D3)
- CCNE1 (cyclin E1)
- CCNE2 (cyclin E2)
- CCNH (cyclin H)
- CCNK (cyclin K)
- CCNL1 (cyclin L1)
- CCNL2 (cyclin L2)
- CCNQ (cyclin Q)
- CCNT1 (cyclin T1)
- CCNT2 (cyclin T2)
- CDC16 (cell division cycle 16)
- CDC20 (cell division cycle 20)
- CDC20B (cell division cycle 20B)
- CDC23 (cell division cycle 23)
- CDC27 (cell division cycle 27)
- CDC45 (cell division cycle 45)
- CDC6 (cell division cycle 6)
- CDC7 (cell division cycle 7)
- CDK12 (cyclin dependent kinase 12)
- CDK13 (cyclin dependent kinase 13)
- CDK4 (cyclin dependent kinase 4)
- CDK5 (cyclin dependent kinase 5)
- CDK6 (cyclin dependent kinase 6)
- CDKN1A (cyclin dependent kinase inhibitor 1A)
- CDKN1B (cyclin dependent kinase inhibitor 1B)
- CDKN1C (cyclin dependent kinase inhibitor 1C)
- CEP97 (centrosomal protein 97)
- CKAP5 (cytoskeleton associated protein 5)
- CKS1B (CDC28 protein kinase regulatory subunit 1B)
- CKS2 (CDC28 protein kinase regulatory subunit 2)
- CLIP4 (CAP-Gly domain containing linker protein family member 4)
- CNPPD1 (cyclin Pas1/PHO80 domain containing 1)
- CNTRL (centriolin)
- CUL1 (cullin 1)
- CUL3 (cullin 3)
- DBF4 (DBF4-CDC7 kinase regulatory subunit)
- DBF4B (DBF4B-CDC7 kinase regulatory subunit)
- DYNC1H1 (dynein cytoplasmic 1 heavy chain 1)
- E2F1 (E2F transcription factor 1)
- E2F2 (E2F transcription factor 2)
- E2F3 (E2F transcription factor 3)
- E2F4 (E2F transcription factor 4)
- E2F5 (E2F transcription factor 5)
- E2F6 (E2F transcription factor 6)
- EEF2 (eukaryotic translation elongation factor 2)
- EIF3I (eukaryotic translation initiation factor 3 subunit I)
- FZR1 (fizzy and cell division cycle 20 related 1)
- GIPC1 (GIPC PDZ domain containing family member 1)
- GIPC2 (GIPC PDZ domain containing family member 2)
- GIPC3 (GIPC PDZ domain containing family member 3)
- GNB4 (G protein subunit beta 4)
- HSP90AA1 (heat shock protein 90 alpha family class A member 1)
- HSP90AB1 (heat shock protein 90 alpha family class B member 1)
- IFT25 (intraflagellar transport 25)
- KIF24 (kinesin family member 24)
- KIF2A (kinesin family member 2A)
- KIF2C (kinesin family member 2C)
- LARP4B (La ribonucleoprotein 4B)
- LONRF2 (LON peptidase N-terminal domain and ring finger 2)
- MAD2L1 (mitotic arrest deficient 2 like 1)
- MAGED2 (MAGE family member D2)
- MARK4 (microtubule affinity regulating kinase 4)
- MCM10 (minichromosome maintenance 10 replication initiation factor)
- MCM2 (minichromosome maintenance complex component 2)
- MCM3 (minichromosome maintenance complex component 3)
- MCM4 (minichromosome maintenance complex component 4)
- MCM5 (minichromosome maintenance complex component 5)
- MCM6 (minichromosome maintenance complex component 6)
- MCM7 (minichromosome maintenance complex component 7)
- MCM8 (minichromosome maintenance 8 homologous recombination repair factor)
- MCM9 (minichromosome maintenance 9 homologous recombination repair factor)
- MCMDC2 (minichromosome maintenance domain containing 2)
- MRE11 (MRE11 double strand break repair nuclease)
- MTR (5-methyltetrahydrofolate-homocysteine methyltransferase)
- NTPCR (nucleoside-triphosphatase, cancer-related)
- ORC1 (origin recognition complex subunit 1)
- ORC2 (origin recognition complex subunit 2)
- ORC5 (origin recognition complex subunit 5)
- PAFAH1B1 (platelet activating factor acetylhydrolase 1b regulatory subunit 1)
- PIDD1 (p53-induced death domain protein 1)
- PLK1 (polo like kinase 1)
- PLK2 (polo like kinase 2)
- PLK3 (polo like kinase 3)
- PLK4 (polo like kinase 4)
- PPP2CB (protein phosphatase 2 catalytic subunit beta)
- PPP5C (protein phosphatase 5 catalytic subunit)
- PRKAA1 (protein kinase AMP-activated catalytic subunit alpha 1)
- PRKAA2 (protein kinase AMP-activated catalytic subunit alpha 2)
- PRMT5 (protein arginine methyltransferase 5)
- PSMC4 (proteasome 26S subunit, ATPase 4)
- PSMD6 (proteasome 26S subunit, non-ATPase 6)
- RAB3IL1 (RAB3A interacting protein like 1)
- RAB3IP (RAB3A interacting protein)
- RAD17 (RAD17 checkpoint clamp loader component)
- RB1 (RB transcriptional corepressor 1)
- RBL1 (RB transcriptional corepressor like 1)
- RBL2 (RB transcriptional corepressor like 2)
- RPA2 (replication protein A2)
- RPA4 (replication protein A4)
- SFI1 (SFI1 centrin binding protein)
- SKP1 (S-phase kinase associated protein 1)
- SPDYA (speedy/RINGO cell cycle regulator family member A)
- STN1 (STN1 subunit of CST complex)
- STUB1 (STIP1 homology and U-box containing protein 1)
- TONSL (tonsoku like, DNA repair protein)
- TRAP1 (TNF receptor associated protein 1)
- UBE2D1 (ubiquitin conjugating enzyme E2 D1)
- UBE2D2 (ubiquitin conjugating enzyme E2 D2)
- UBE2D3 (ubiquitin conjugating enzyme E2 D3)
- UBE2D4 (ubiquitin conjugating enzyme E2 D4)
- UBL4A (ubiquitin like 4A)
- WDR38 (WD repeat domain 38)
- YWHAH (tyrosine 3-monooxygenase/tryptophan 5-monooxygenase activation protein eta)
